Organism: Bos taurus
Source: Gene Ontology annotations
Aspect: molecular function
Evidence codes: IBA biological aspect of ancestor; IEA electronic annotation

Genes annotated directly (5):
- ACVR1B (activin A receptor type 1B): contributes to, IEA
- KIT (KIT proto-oncogene, receptor tyrosine kinase): enables, IBA
- ERBB2 (erb-b2 receptor tyrosine kinase 2): contributes to, IEA
- FLT3 (fms related receptor tyrosine kinase 3): enables, IBA
- FGFBP1: enables, IBA

Genes annotated directly: enables, IEA (10):
FLT1, OSMR, ACVR1C, IL6ST, EPHA7, LIFR, EPHA8, NRP1, KDR, NKD2

Further genes annotated to more specific terms (56):
- IGFBP5
- IGFBP6
- IGFBPL1
- IGF1R
- NTRK2 (neurotrophic receptor tyrosine kinase 2)
- FGFR2
- FGFR3
- IL1R2 (interleukin 1 receptor type 2)
- API5 (apoptosis inhibitor 5)
- IGF2R
- ACVR1 (activin A receptor type 1)
- EGFR
- IL1RN (interleukin 1 receptor antagonist)
- GPC1 (glypican 1)
- TGFBR1
- COL2A1 (collagen type II alpha 1 chain)
- LTBP1
- IL2RG (interleukin 2 receptor subunit gamma)
- FGFR1
- FGFR4
- IGFBP1
- NGFR
- NTRK1 (neurotrophic receptor tyrosine kinase 1)
- TRIM16 (tripartite motif containing 16)
- IGFBP3
- TSKU (tsukushi, small leucine rich proteoglycan)
- IL6R (interleukin 6 receptor)
- KL (klotho)
- CEP57 (centrosomal protein 57)
- PDGFRB
- SCN5A (sodium voltage-gated channel alpha subunit 5)
- PDGFRA
- COL5A1 (collagen type V alpha 1 chain)
- ACVRL1 (activin A receptor like type 1)
- VASN (vasorin)
- KAZALD1 (Kazal type serine peptidase inhibitor domain 1)
- ENG (endoglin)
- IL2RB (interleukin 2 receptor subunit beta)
- IGFBP2
- COL1A1 (collagen type I alpha 1 chain)
- TGFBR3
- WFIKKN2 (WAP, follistatin/kazal, immunoglobulin, kunitz and netrin domain containing 2)
- KLB (klotho beta)
- LRRC32 (leucine rich repeat containing 32)
- TWSG1 (twisted gastrulation BMP signaling modulator 1)
- THBS1 (thrombospondin 1)
- HMCN1 (hemicentin 1)
- S100A13 (S100 calcium binding protein A13)
- FSTL4 (follistatin like 4)
- SRPX2 (sushi repeat containing protein X-linked 2)
- HAX1 (HCLS1 associated protein X-1)
- FIBP (FGF1 intracellular binding protein)
- IGFBP7
- PCSK6 (proprotein convertase subtilisin/kexin type 6)
- IGFBP4
- IL2RA (interleukin 2 receptor subunit alpha)

GO term: growth factor binding
Binding to a growth factor, proteins or polypeptides that stimulate a cell or organism to grow or proliferate.
Identifier: GO:0019838
Parent terms: is a protein binding
Child terms with annotated genes: insulin-like growth factor binding (11); fibroblast growth factor binding (14); interleukin-1 binding (4); interleukin-11 binding (2); interleukin-2 binding (3); interleukin-6 binding (2); hepatocyte growth factor binding (1); vascular endothelial growth factor binding (3); neurotrophin binding (5); platelet-derived growth factor binding (5); epidermal growth factor binding (1); transforming growth factor beta binding (11)
